GO term: 3-oxoacyl-[acyl-carrier-protein] synthase activity
Species: Aspergillus nidulans FGSC A4
Database: Gene Ontology annotations
Description: Catalysis of the reaction: acyl-[acyl-carrier protein] + malonyl-[acyl-carrier protein] = 3-oxoacyl-[acyl-carrier protein] + CO2 + [acyl-carrier protein].
Identifier: GO:0004315
Synonyms: 3-oxoacyl-[acyl-carrier protein] synthase activity; 3-oxoacyl-ACP synthase activity; ketoacyl-ACP synthase activity
Parent terms: is a acyltransferase activity, transferring groups other than amino-acyl groups
Aspect: molecular function
Evidence codes: IBA biological aspect of ancestor; IEA electronic annotation; ISS sequence or structural similarity

Genes annotated directly (3):
- stcJ: enables, IEA; ISS
- ANIA_07489 (putative beta-ketoacyl synthase (Cem1)): enables, IBA; IEA
- pkiB: enables, IEA; ISS

Genes annotated directly: enables, IEA (17):
ANIA_09407 afoE sdgA ANIA_09005 ANIA_09245 ANIA_02032 ANIA_03612 wA aptA orsA ausA easB ANIA_03230 ANIA_11191 apdA ANIA_07880 ANIA_07071
